# initiation of primordial ovarian follicle growth

Organism: Rattus norvegicus
Source: Gene Ontology annotations
Aspect: biological process
Evidence codes: ISO sequence orthology

Increase in size of primordial follicles including proliferation and shape changes of granulosa and/or theca cells until oocyte is surrounded by one layer of cuboidal shaped granulosa cells (primary follicle).

Genes annotated directly (3):
- Fancb (FA complementation group B): acts upstream of or within, ISO
- Foxo3 (forkhead box O3): acts upstream of or within, ISO
- Gas2 (growth arrest-specific 2): acts upstream of or within, ISO

Identifier: GO:0001544
Parent terms: is a ovulation cycle process; part of ovarian follicle development
